negative regulation of triglyceride storage
Canis lupus familiaris, Gene Ontology annotations

Any process that decreases the rate, frequency or extent of sequestering of triglyceride. Triglyceride sequestration is the process of binding or confining any triester of glycerol such that it is separated from other components of a biological system.

Identifier: GO:0010891
Synonyms: negative regulation of sequestering of triacylglycerol; negative regulation of sequestering of triglyceride; negative regulation of triglyceride sequestration
Parent terms: is a negative regulation of lipid storage; is a regulation of triglyceride storage
Regulates: negatively regulates triglyceride storage
Aspect: biological process
Evidence codes: IEA electronic annotation

Genes annotated directly (1):
- ABHD5 (abhydrolase domain containing 5, lysophosphatidic acid acyltransferase): involved in, IEA
